Organism: Candidozyma auris
Source: Gene Ontology annotations
Aspect: biological process
Evidence codes: IEA electronic annotation

Genes annotated directly (1):
- TPK2 (cAMP-dependent protein kinase catalytic subunit): acts upstream of or within, IEA

GO term: negative regulation of gluconeogenesis
Any process that stops, prevents, or reduces the frequency, rate or extent of gluconeogenesis.
Identifier: GO:0045721
Synonyms: down regulation of gluconeogenesis; down-regulation of gluconeogenesis; downregulation of gluconeogenesis
Parent terms: is a regulation of gluconeogenesis; is a negative regulation of biosynthetic process; is a negative regulation of carbohydrate metabolic process; is a negative regulation of small molecule metabolic process
Regulates: negatively regulates gluconeogenesis
